Organism: Homo sapiens
Source: ChEA3 tissue library, pancreas
Content: genes co-expressed with the factor in samples of this tissue

Co-expressed genes (300):
FCHSD2 CYP3A54P RP11-148O7.2 RP11-296L20.1 RP11-790L1.3 ABC12-47043100G14.2 AC004866.1 AC005042.1 AC006499.9 AC007322.5 AC008622.1 AC008641.1 AC010518.2 AC010518.3 AC011380.1 AC012363.1 AC016734.1 AC018902.1 AC022210.1 AC026449.1 AC055866.1 AC063956.1 AC063956.2 AC069499.1 AC073130.2
AC087499.8 AC087651.1 AC091304.1 AC104581.1 AC105009.1 AC126407.1 AC127391.3 AF196972.10 AL049872.1 AL133475.1 AL138751.1 AL158839.1 AL162426.1 AL356135.1 AP001888.1 CH17-184J24.2 CH17-184J24.3 CH17-184J24.4 CH17-184J24.5 CH17-220P3.1 CH17-220P3.2 CH17-220P3.3 CR759815.1 CR847794.1 CT476828.1
CT476828.10 CT476828.12 CT476828.13 CT476828.14 CT476828.15 CT476828.16 CT476828.17 CT476828.18 CT476828.19 CT476828.2 CT476828.23 CT476828.24 CT476828.25 CT476828.3 CT476828.4 CT476828.6 CT476828.7 CT476828.8 CT476828.9 CTD-2031P19.4 CTD-3216D2.4 DUX4L1 DUX4L2 DUX4L3 DUX4L5
DUX4L6 DUX4L7 FABP5P13 GPM6BP1 GPM6BP2 GS1-309P15.3 GU182339.12 GU182339.6 GU182343.7 GU182347.12 GU182352.6 GU182353.5 GU182354.3 GU182354.5 GU182355.5 GU182358.3 HSFY7P HSFY8P IGHD1-1 IGHD1-14 IGHD1-20 IGHD1-26 IGHD1-7 IGHD1OR15-1A IGHD1OR15-1B
IGHD2-15 IGHD2-2 IGHD2-21 IGHD2-8 IGHD2OR15-2A IGHD2OR15-2B IGHD3-16 IGHD3-22 IGHD4-11 IGHD4-17 IGHD4-23 IGHD4-4 IGHD4OR15-4A IGHD4OR15-4B IGHD5-12 IGHD5-18 IGHD5-24 IGHD5-5 IGHD5OR15-5A IGHD5OR15-5B IGHD6-13 IGHD6-19 IGHD6-25 IGHD6-6 IGHD7-27
IGHV1OR16-2 IGHVII-40-1 IGHVII-46-1 IGHVII-67-1 IGHVIII-22-2 IGHVIII-5-1 IGKV2-36 IGLJ4 MICG MTND1P1 NMTRS-TGA3-1 RP1-197O17.3 RP1-37N7.7 RP1-66C13.2 RP11-1437A8.2 RP11-145M9.2 RP11-147B8.2 RP11-157B13.10 RP11-23E10.5 RP11-324E6.8 RP11-366N18.5 RP11-467N20.8 RP11-468N14.8 RP11-481K16.2 RP11-483E23.12
RP11-536P16.11 RP11-552E4.4 RP11-564H18.1 RP11-576N17.6 RP11-586K12.7 RP3-365I19.2 RP4-608O15.3 RP5-1014O16.9 RP5-1021I20.7 RP5-1114G22.1 RP5-1174J21.1 RP5-905H7.6 RP6-166C19.12 RP6-166C19.13 RP6-166C19.15 RP6-166C19.16 RP6-166C19.17 RP6-166C19.18 RP6-166C19.19 RP6-166C19.20 RP6-166C19.21 RP6-166C19.23 RPL41P1 RPL41P5 SNX3P1Y
ELOCP10 ELOCP34 TRAPPC2P9 TRBD1 TRDD1 TRDD2 TRDD3 TRDJ1 TRIM60P10Y TSPY7P USP9YP17 USP9YP22 USP9YP24 VN1R105P WI2-1043J20.1 XXBAC-BCX105G6.11 AP000244.11 ELOCP4 AC027124.3 RP11-147B8.3 RP11-483E23.5 RP11-536C10.22 USP9YP16 USP9YP23 ZYXP1
CTD-2127O16.2 RP11-586K12.5 MTND4LP25 ELOCP14 ELOCP7 CHEK2P5 RP11-331O9.2 LCE3B RP11-529J17.5 ELOCP13 RP11-552J9.14 ELOCP12 ELOCP6 RP11-76H14.5 ELOCP9 RP11-434J24.3 CTB-147N14.7 RP11-356K22.1 MTND3P24 AC009121.1 IGHD3OR15-3A IGHD3OR15-3B TRAPPC2P7 REXO1L11P IGHVII-62-1
AC097463.2 RP11-24P24.1 HSFY6P IGKV2-14 RPL18AP17 RP11-32B5.4 IGHVIII-26-1 RP11-101E5.2 RP11-110F24.1 RP13-324D24.1 RP11-809F4.4 RP3-357I16.1 KB-1582A10.2 LINC03052 HMGN1P34 RP13-77O11.8 SSX15P RP4-655C5.7 CDY19P LL22NC03-24A12.8 KB-288A10.19 IGHVII-53-1 CTD-2230M5.1 RP11-390C19.1 USP9YP30
RP11-536P16.8 IGHVII-33-1 NDUFB4P7 AE000660.21 RP11-548K12.11 AB019438.66 RP11-144A16.5 RPS29P28 RP11-108F14.1 LA16C-60G3.5 AC137527.2 RP11-401E14.3 DEFB130A IGHVII-49-1 RP11-1236K1.1 OR5J7P RP11-432M8.4 IGHVII-65-1 RP11-1437A8.7 RP11-23E10.7 AL135842.1 REXO1L10P RP1-85D24.4 TRIM60P9Y TUBGCP3
MTND3P3 RP11-386D6.3 GU182343.5 ELOCP11 ELOCP16 RP11-790I12.4 DLGAP5P1 IGKV1-22 RBBP4P6 KRTAP19-4 RP11-174C7.1 RAB9AP5 ISCUP1 CTD-2057D4.2 RP11-463J7.1 RP11-651H2.1 AC009161.1 RPL22P5 GNG5P1 ELOCP35 RP1-91N13.1 RP11-160K17.1 RAB9AP2 ELOCP15 ELOCP8

Transcription factor: CHAMP1 (chromosome alignment maintaining phosphoprotein 1)
